# embryo mesoderm

Organism: Mus musculus
Source: Alliance of Genome Resources curated wild-type expression
Aspect: anatomical structure
Further genes annotated only to more specific terms: 361

Genes expressed here (338):
- Acta2: (TS15, immunohistochemistry) PMID:12629673
- Acvr1b: (TS11, RNA in situ) PMID:9512518
- Acvr2b: (TS11, RNA in situ) PMID:7748787
- Aff1: (TS11, RNA in situ) PMID:9365243
- Aggf1: (TS11, RNA in situ) PMID:14613977
- Ahnak: (TS11, immunohistochemistry) PMID:14516657
- Aldh1a2: (TS13, RNA in situ) PMID:21385575; (TS11, RNA in situ) PMID:18973680; 5 more
- Amot (angiomotin): (TS10, RNA in situ) PMID:10328927
- Aplnr: (TS10, RNA in situ) PMID:19574549; (TS09, RNA in situ) PMID:19574549
- Axin2: (TS11, immunohistochemistry) PMID:15367660; (TS11, RNA in situ) PMID:11809808
- Bcl11a: (TS17, immunohistochemistry) PMID:29044125
- Bcs1l: (TS10, immunohistochemistry) PMID:17049929
- Bmi1: (TS11, RNA in situ) PMID:25922517
- Bmp2 (bone morphogenetic protein 2): (TS11, RNA in situ) PMID:7605753; (TS11, RNA in situ) PMID:12361961; 1 more
- Bmp4: (TS13, RNA in situ) PMID:7657163; (TS13, RNA in situ) PMID:9056639; 2 more
- Bmp5: (TS11, RNA in situ) PMID:10079236; (TS09, RNA in situ) PMID:10079236
- Bmp7: (TS09, RNA in situ) PMID:10079236; (TS10, RNA in situ) PMID:9006062; 3 more
- Bmpr1a: (TS11, RT-PCR) PMID:9303341
- Bmpr2: (TS11, RT-PCR) PMID:9303341
- Brca1: (TS09, RNA in situ) PMID:8674108
- Bsg: (TS09, RNA in situ) PMID:9639355; (TS11, RNA in situ) PMID:9639355
- Capn2: (TS15, RNA in situ) PMID:18415939
- Ccbe1: (TS10, RNA in situ) PMID:22252499
- Ccn2: (TS11, immunohistochemistry) PMID:10595311
- Ccn5: (TS09, immunohistochemistry) PMID:22926930; (TS11, immunohistochemistry) PMID:22926930
- Ccnd1: (TS11, immunohistochemistry) PMID:15367660; (TS10, RNA in situ) PMID:9603423; 2 more
- Ccnd2: (TS11, RNA in situ) PMID:9603423; (TS09, RNA in situ) PMID:9603423; 3 more
- Cd2ap: (TS12, immunohistochemistry) PMID:18177421; (TS10, immunohistochemistry) PMID:18177421
- Cdh1: (TS11, RNA in situ) PMID:15673570; (TS11, RNA in situ) PMID:23747598; 2 more
- Cdh11: (TS10, RNA in situ) PMID:7750649; (TS11, RNA in situ) PMID:7750650
- Cdh2: (TS10, immunohistochemistry) PMID:39415005; (TS11, immunohistochemistry) PMID:40902840; 2 more
- Cdh5: (TS11, immunohistochemistry) PMID:9655490
- Cdon: (TS11, RNA in situ) PMID:10974670
- Cdx1: (TS11, immunohistochemistry) PMID:7900985; (TS11, RNA in situ) PMID:7900985
- Cdx2: (TS10, RNA in situ) PMID:22960234
- Cdx4: (TS11, immunohistochemistry) PMID:7734393; (TS10, immunohistochemistry) PMID:7924997
- Cer1: (TS10, RT-PCR) PMID:24131634; (TS11, RNA in situ) PMID:11820816; 4 more
- Cfc1: (TS09, RNA in situ) PMID:20346354; (TS11, RNA in situ) PMID:9053319; 2 more
- Chrd: (TS11, RNA in situ) PMID:9449667; (TS10, RNA in situ) PMID:11566865
- Chst15: (TS11, RNA in situ) PMID:17051481
- Cited1: (TS11, RNA in situ) PMID:9533950; (TS10, RNA in situ) PMID:9533950
- Cited2: (TS10, RNA in situ) PMID:9533950; (TS11, RNA in situ) PMID:9533950; 1 more
- Col4a1: (TS11, RNA in situ) PMID:15895400
- Cripto: (TS11, RNA in situ) PMID:7916676; (TS09, RNA in situ) PMID:11171400; 8 more
- Csrp2: (TS10, RNA in situ) PMID:11748300
- Cxcr4: (TS11, RNA in situ) PMID:10479460
- Cyp26a1: (TS09, RNA in situ) PMID:9250660; (TS11, RNA in situ) PMID:9250660; 2 more
- Daam2: (TS11, RNA in situ) PMID:15533824
- Dact1: (TS10, RNA in situ) PMID:16278878; (TS11, RNA in situ) PMID:16881060
- Dkk1: (TS11, RNA in situ) PMID:10495270; (TS09, RNA in situ) PMID:10495270; 2 more
- Dll1: (TS10, RNA in situ) PMID:7671806; (TS11, RNA in situ) PMID:10498685; 4 more
- Dll3: (TS10, RNA in situ) PMID:9272948; (TS11, RNA in situ) PMID:16766699; 1 more
- Dnmt3b: (TS09, immunohistochemistry) PMID:18544626
- E130006D01Rik: (TS12, RNA in situ) PMID:31784461
- Ecsit: (TS10, RNA in situ) PMID:14633973; (TS12, RNA in situ) PMID:14633973; 1 more
- Efna1: (TS11, RNA in situ) PMID:9831653
- Efna3: (TS10, RNA in situ) PMID:16466970; (TS11, RNA in situ) PMID:16466970
- Egfl7: (TS10, knock-in reporter) PMID:9986727; (TS11, knock-in reporter) PMID:9986727
- Egr1: (TS13, RNA in situ) PMID:7609158
- Elof1: (TS11, knock-in reporter) PMID:31276560
- Emb: (TS11, RNA in situ) PMID:9639355; (TS09, RNA in situ) PMID:9639355
- Eomes: (TS11, RNA in situ) PMID:10330501; (TS11, RNA in situ) PMID:20637190; 12 more
- Epha1: (TS13, RNA in situ) PMID:35299237; (TS13, immunohistochemistry) PMID:35299237; 1 more
- Epha2: (TS10, RNA in situ) PMID:17576135; (TS10, RNA in situ) PMID:7918100; 3 more
- Epha4: (TS11, RNA in situ) PMID:1295734
- Epha7: (TS11, RNA in situ) PMID:8806819; (TS10, RNA in situ) PMID:8806819
- Ephb3: (TS11, RNA in situ) PMID:7947319
- Epo: (TS11, immunohistochemistry); (TS10, immunohistochemistry)
- Epor: (TS10, immunohistochemistry)
- Eras: (TS11, western) PMID:26269429; (TS11, RT-PCR) PMID:26269429
- Ess2: (TS17, RNA in situ) PMID:9499415
- Ets1: (TS14, RNA in situ) PMID:8179996
- Etv4: (TS11, RNA in situ) PMID:11578874
- Etv5: (TS11, RNA in situ) PMID:11578874
- Evx1: (TS13, RNA in situ) PMID:7915533; (TS10, RNA in situ) PMID:1349539; 2 more
- F3: (TS09, immunohistochemistry) PMID:8686734; (TS11, immunohistochemistry) PMID:8686734
- Fgf10 (fibroblast growth factor 10): (TS13, RNA in situ) PMID:19609448
- Fgf3: (TS09, RNA in situ) PMID:1618140; (TS11, RNA in situ) PMID:7684245; 4 more
- Fgf4: (TS10, RNA in situ) PMID:1618140; (TS11, RT-PCR) PMID:10725233; 2 more
- Fgf5: (TS11, RNA in situ) PMID:1794311; (TS10, RNA in situ) PMID:1794311
- Fgf8: (TS11, RNA in situ) PMID:10716450; (TS11, RNA in situ) PMID:7768185; 7 more
- Fgfr1: (TS10, RNA in situ) PMID:1321062; (TS11, RNA in situ) PMID:1321062; 1 more
- Fgfr2: (TS11, RNA in situ) PMID:1667382
- Flt1: (TS11, knock-in reporter) PMID:8875071
- Fn1: (TS11, immunohistochemistry) PMID:8937746; (TS11, immunohistochemistry) PMID:8070623; 6 more
- Foxa1: (TS10, RNA in situ) PMID:12645927; (TS11, RT-PCR) PMID:10725233
- Foxa2: (TS09, RNA in situ) PMID:12351174; (TS11, immunohistochemistry) PMID:9550720; 12 more
- Foxb1: (TS10, RNA in situ) PMID:8306889; (TS11, RNA in situ) PMID:9118797; 2 more
- Foxc1: (TS11, RNA in situ) PMID:8375339
- Foxc2: (TS11, RNA in situ) PMID:8674414
- Foxd4: (TS11, RNA in situ) PMID:9449667
- Foxh1: (TS11, RNA in situ) PMID:12642485; (TS12, RNA in situ) PMID:12642485
- Foxl1: (TS13, RNA in situ) PMID:8674414
- Frzb (frizzled-related protein): (TS11, RNA in situ) PMID:9671940; (TS11, RNA in situ) PMID:9118218; 1 more
- Fst: (TS11, RNA in situ) PMID:7600958
- Fstl1 (follistatin-like 1): (TS10, RNA in situ) PMID:17129766
- Fzd5: (TS11, RNA in situ) PMID:17576136
- Fzd7: (TS11, RNA in situ) PMID:17576136
- Gadd45a: (TS11, RNA in situ) PMID:21843656
- Gata4: (TS11, RNA in situ) PMID:10393122; (TS11, RNA in situ) PMID:9811571; 5 more
- Gata5: (TS10, RNA in situ) PMID:9119112
- Gata6 (GATA binding protein 6): (TS10, RNA in situ) PMID:8660897; (TS10, RNA in situ) PMID:9119112; 1 more
- Gbx1: (TS11, RNA in situ) PMID:12799077
- Gbx2: (TS11, RNA in situ) PMID:8601031; (TS11, RNA in situ) PMID:12799077
- Gja1: (TS10, immunohistochemistry) PMID:1315676
- Gpx4: (TS11, RNA in situ) PMID:16458079
- Grk2: (TS11, RNA in situ) PMID:11044616
- Gsc: (TS09, RNA in situ) PMID:12351174; (TS09, RNA in situ) PMID:7924997; 4 more
- Gtf2ird1 (general transcription factor II I repeat domain-containing 1): (TS11, immunohistochemistry) PMID:12971990
- H13: (TS09, RNA in situ) PMID:12972007
- H1f10 (H1.10 linker histone): (TS10, immunohistochemistry) PMID:28766996
- Hand1: (TS12, RNA in situ) PMID:40920635; (TS11, RNA in situ) PMID:41509909; 1 more
- Has1: (TS18, immunohistochemistry) PMID:24057227; (TS14, immunohistochemistry) PMID:24057227
- Has2: (TS14, immunohistochemistry) PMID:24057227; (TS18, immunohistochemistry) PMID:24057227
- Has3: (TS18, immunohistochemistry) PMID:24057227; (TS14, immunohistochemistry) PMID:24057227
- Hdac1: (TS11, immunohistochemistry) PMID:12032080
- Hes1: (TS13, RNA in situ) PMID:19609448
- Hes5: (TS09, RNA in situ) PMID:28648899
- Hesx1: (TS10, RNA in situ) PMID:8565852
- Hgf (hepatocyte growth factor): (TS10, RNA in situ) PMID:8631159
- Hhex: (TS11, RNA in situ) PMID:9389666; (TS10, RNA in situ) PMID:9389666; 1 more
- Hmga1: (TS13, RNA in situ) PMID:8957086
- Hopx: (TS15, RNA in situ) PMID:12297046
- Hoxa1: (TS13, RNA in situ) PMID:8096385; (TS13, RNA in situ) PMID:21385575; 5 more
- Hoxa11: (TS17, knock-in reporter) PMID:18942146
- Hoxa3: (TS11, RNA in situ) PMID:21385575; (TS11, RNA in situ) PMID:2904354; 3 more
- Hoxa4 (homeobox A4): (TS13, RNA in situ) PMID:7912569; (TS11, RNA in situ) PMID:2576648
- Hoxb1: (TS12, RNA in situ) PMID:21385575; (TS10, RNA in situ) PMID:24633704; 6 more
- Hoxb3: (TS17, RNA in situ) PMID:20515659; (TS15, RNA in situ) PMID:20515659
- Hoxb5: (TS15, RNA in situ) PMID:21098569; (TS13, RNA in situ) PMID:2458220
- Hoxb6: (TS11, RNA in situ) PMID:8770553; (TS13, RNA in situ) PMID:8770553
- Hoxb8: (TS11, RNA in situ) PMID:12835396
- Hoxc6 (homeobox C6): (TS13, RNA in situ) PMID:7912569; (TS13, RNA in situ) PMID:2458223; 1 more
- Hoxc8: (TS13, immunohistochemistry) PMID:9723177; (TS13, RNA in situ) PMID:15674821; 1 more
- Hoxd10: (TS14, RNA in situ) PMID:1676674
- Hoxd11: (TS14, RNA in situ) PMID:1676674
- Hoxd12: (TS14, RNA in situ) PMID:1676674
- Hoxd13: (TS13, RNA in situ) PMID:7579515
- Hoxd9: (TS14, RNA in situ) PMID:1676674
- Hspg2 (perlecan (heparan sulfate proteoglycan 2)): (TS11, immunohistochemistry) PMID:11084655; (TS11, RNA in situ) PMID:15895400
- Htra1 (HtrA serine peptidase 1): (TS11, RNA in situ) PMID:18570253
- Id1: (TS11, RNA in situ) PMID:8989524; (TS11, RNA in situ) PMID:1361374
- Ifitm1: (TS10, RNA in situ) PMID:14516695
- Ifitm3: (TS09, immunohistochemistry) PMID:23639725
- Ift57: (TS15, RNA in situ) PMID:17027958; (TS10, RNA in situ) PMID:17027958
- Igf2: (TS11, RNA in situ) PMID:1964408
- Igf2r: (TS15, knock-in reporter) PMID:9076684
- Il17rd: (TS09, RNA in situ) PMID:11960706
- Irx1 (Iroquois homeobox 1): (TS11, RNA in situ) PMID:11520674
- Itga6: (TS11, RT-PCR) PMID:8573717
- Itgb1: (TS11, immunohistochemistry) PMID:8070623
- Itpr1 (inositol 1,4,5-trisphosphate receptor 1): (TS11, RNA in situ) PMID:9986730
- Jag1: (TS11, RNA in situ) PMID:12441287
- Kat6a: (TS11, RNA in situ) PMID:25922517
- Kdr: (TS11, immunohistochemistry) PMID:10393122; (TS11, immunohistochemistry) PMID:33420489; 13 more
- Klf5: (TS11, RNA in situ) PMID:17576135; (TS13, knock-in reporter) PMID:18983969
- Ksr1: (TS09, immunohistochemistry) PMID:12133899
- Lama1: (TS11, RNA in situ) PMID:15895400
- Lamb1: (TS11, RNA in situ) PMID:15895400
- Lbh: (TS11, RNA in situ) PMID:11336496
- Lef1: (TS11, RNA in situ) PMID:8223271; (TS11, immunohistochemistry) PMID:9799237
- Lefty1: (TS10, RNA in situ) PMID:8610011
- Lefty2: (TS11, RNA in situ) PMID:22669107; (TS11, RNA in situ) PMID:15504371; 8 more
- Lfng: (TS10, RNA in situ) PMID:12441287
- Lhx1: (TS10, RNA in situ) PMID:9431803; (TS10, RNA in situ) PMID:7700351; 26 more
- Lmo2: (TS11, RNA in situ) PMID:9028937; (TS10, RNA in situ) PMID:9028937
- Lmo4: (TS11, RNA in situ) PMID:10512198
- Mapk1: (TS10, immunohistochemistry) PMID:12925581; (TS09, immunohistochemistry) PMID:12925581
- Mapk14: (TS11, immunohistochemistry) PMID:23747598
- Mapk3: (TS10, immunohistochemistry) PMID:12925581; (TS09, immunohistochemistry) PMID:12925581
- Mcc: (TS11, RNA in situ) PMID:22016184
- Mcrs1: (TS09, knock-in reporter) PMID:31671403; (TS11, knock-in reporter) PMID:31671403
- Meis1: (TS11, RNA in situ) PMID:18973680
- Meis2: (TS13, RNA in situ) PMID:34124068; (TS12, RNA in situ) PMID:9337137; 2 more
- Meox1: (TS11, RNA in situ) PMID:10393122; (TS10, RNA in situ) PMID:1363541; 2 more
- Mesp1: (TS09, RNA in situ) PMID:10393122; (TS09, RNA in situ) PMID:23747598; 12 more
- Mesp2: (TS10, RNA in situ) PMID:17360776
- Mest: (TS10, RNA in situ)
- Met (met proto-oncogene, receptor tyrosine kinase): (TS10, RNA in situ) PMID:8631159
- Mga: (TS13, knock-in reporter) PMID:29066359; (TS11, knock-in reporter) PMID:29066359; 1 more
- Mir106a: (TS09, RNA in situ) PMID:19073166
- Mir17: (TS09, RNA in situ) PMID:19073166
- Mir20a: (TS09, RNA in situ) PMID:19073166
- Mir503hg: (TS10, RNA in situ) PMID:31784461
- Mir93: (TS09, RNA in situ) PMID:19073166
- Mixl1: (TS11, RNA in situ) PMID:10495285; (TS12, immunohistochemistry) PMID:24632399; 7 more
- Msgn1: (TS11, RNA in situ) PMID:22546692; (TS11, RNA in situ) PMID:10837126; 1 more
- Msx1: (TS09, RNA in situ) PMID:27435625; (TS11, RNA in situ) PMID:27435625; 2 more
- Msx2: (TS11, RNA in situ) PMID:8861098; (TS11, RNA in situ) PMID:27435625; 2 more
- Mtf2: (TS11, RNA in situ) PMID:17266133
- Mustn1 (musculoskeletal, embryonic nuclear protein 1): (TS15, RNA in situ) PMID:19410023
- Mxd4: (TS11, RNA in situ) PMID:9519870; (TS13, RNA in situ) PMID:9519870
- Mybl2: (TS11, RNA in situ) PMID:8808690
- Myc: (TS11, RNA in situ) PMID:9519870
- Myh6: (TS11, RT-PCR) PMID:9389458
- Myl2: (TS11, RT-PCR) PMID:9389458
- Ncam1: (TS11, RT-PCR) PMID:10725233
- Nfe2l1: (TS09, RNA in situ) PMID:9087432
- Nhlrc2: (TS11, knock-in reporter) PMID:35258166
- Nid1: (TS11, RNA in situ) PMID:10639489
- Nid2: (TS11, RNA in situ) PMID:15895400
- Nkx2-3: (TS14, RNA in situ) PMID:12141427
- Nkx2-5: (TS11, RT-PCR) PMID:9389458
- Nkx2-9: (TS11, RNA in situ) PMID:9545546
- Nnat: (TS11, RNA in situ) PMID:14613977; (TS10, RNA in situ) PMID:14613977
- Nodal: (TS09, knock-in reporter) PMID:9056778; (TS14, knock-in reporter) PMID:9598342; 1 more
- Nog: (TS11, RNA in situ) PMID:9449667
- Notch1: (TS11, RNA in situ) PMID:1425352; (TS11, RNA in situ) PMID:16766699; 5 more
- Notch2: (TS11, RNA in situ) PMID:8645602; (TS10, RNA in situ) PMID:8645602
- Notch3 (notch 3): (TS10, RNA in situ) PMID:8645602; (TS11, RNA in situ) PMID:8645602
- Noto: (TS11, RNA in situ) PMID:15533813
- Nr2f2: (TS15, immunohistochemistry) PMID:22669823
- Nr6a1 (nuclear receptor subfamily 6, group A, member 1): (TS13, RNA in situ) PMID:9323461
- Nuak1: (TS11, knock-in reporter) PMID:16715502
- Olfm1: (TS11, RNA in situ) PMID:12385760
- Osr1: (TS11, knock-in reporter) PMID:16223478
- Otx2: (TS09, RNA in situ) PMID:7607086; (TS09, knock-in reporter) PMID:7588062; 8 more
- Parm1: (TS14, RNA in situ) PMID:22766399
- Pax3: (TS15, RNA in situ) PMID:8069909
- Pcdh19: (TS11, RNA in situ) PMID:18973680
- Pcsk5: (TS11, RNA in situ) PMID:18973680
- Pdgfa: (TS11, RNA in situ) PMID:1451656
- Pdgfra: (TS11, knock-in reporter) PMID:25884589; (TS11, RNA in situ) PMID:1451656; 3 more
- Phlda2: (TS09, RNA in situ) PMID:12141432; (TS10, RNA in situ) PMID:12141432; 1 more
- Pitx1: (TS11, RNA in situ) PMID:9226452
- Pitx2: (TS14, RNA in situ) PMID:15750185; (TS10, RNA in situ) PMID:10021341
- Pkd1: (TS09, RNA in situ) PMID:10781953; (TS09, RNA in situ) PMID:10213389
- Pkd2: (TS09, RNA in situ) PMID:10781953
- Pkdcc: (TS11, RNA in situ) PMID:19097194
- Plod1: (TS11, RNA in situ) PMID:16996725
- Plod2: (TS11, RNA in situ) PMID:16996725
- Plod3 (procollagen-lysine, 2-oxoglutarate 5-dioxygenase 3): (TS11, RNA in situ) PMID:16996725
- Podxl: (TS11, immunohistochemistry) PMID:15701716
- Pofut2: (TS11, knock-in reporter) PMID:20637190
- Popdc2: (TS11, knock-in reporter) PMID:18189275
- Porcn: (TS11, RNA in situ) PMID:21554866
- Pou3f1 (POU domain, class 3, transcription factor 1): (TS10, RT-PCR) PMID:24131634
- Pou5f1: (TS11, immunohistochemistry) PMID:24632399; (TS10, immunohistochemistry) PMID:18213575; 2 more
- Ppp1r35: (TS11, knock-in reporter) PMID:32628936
- Prdm1 (PR domain containing 1, with ZNF domain): (TS11, immunohistochemistry) PMID:12204275; (TS09, RNA in situ) PMID:15937476
- Prdm4: (TS11, RNA in situ) PMID:23918801
- Prrx1: (TS11, RNA in situ) PMID:7577675
- Prrx2 (paired related homeobox 2): (TS09, RNA in situ) PMID:7577675; (TS11, RNA in situ) PMID:7577675; 1 more
- Ptbp1: (TS11, knock-in reporter) PMID:21423341; (TS11, immunohistochemistry) PMID:21423341; 1 more
- Ptbp2: (TS11, immunohistochemistry) PMID:21423341
- Pth1r: (TS16, RNA in situ) PMID:12586782
- Ptk2: (TS13, RNA in situ) PMID:7478517
- Ptma: (TS11, RNA in situ) PMID:7851522
- Ptprv: (TS11, RNA in situ) PMID:8951793; (TS10, RNA in situ) PMID:8951793
- Rac1: (TS11, RNA in situ) PMID:10030666
- Rara: (TS14, RNA in situ) PMID:36028102; (TS15, RNA in situ) PMID:36028102; 1 more
- Rarb: (TS15, RNA in situ) PMID:36028102
- Rarg: (TS11, RNA in situ) PMID:9097025
- Rbm24: (TS10, RNA in situ) PMID:19658189
- Rdh10: (TS11, RNA in situ) PMID:17849458; (TS15, RNA in situ) PMID:36028102
- Reln: (TS13, RNA in situ) PMID:17045962
- Ric8a: (TS10, immunohistochemistry) PMID:21069829; (TS11, immunohistochemistry) PMID:21069829
- Ripply2: (TS10, RNA in situ) PMID:17360776
- Rnaseh2a: (TS11, immunohistochemistry) PMID:22579044
- Rnaseh2b: (TS11, immunohistochemistry) PMID:22579044
- Rnaseh2c: (TS11, immunohistochemistry) PMID:22579044
- Rttn: (TS20, RNA in situ) PMID:11900971; (TS19, knock-in reporter) PMID:11900971
- Rubie: (TS15, RNA in situ) PMID:31784461
- Runx1: (TS12, knock-in reporter) PMID:24632399
- Rxra: (TS15, RNA in situ) PMID:36028102; (TS14, RNA in situ) PMID:36028102
- Rybp: (TS11, immunohistochemistry) PMID:16055728
- Sall2: (TS13, RNA in situ) PMID:18818376; (TS11, RNA in situ) PMID:18818376
- Sdc1: (TS11, immunohistochemistry) PMID:1765004; (TS10, immunohistochemistry) PMID:1765004
- Sgk1: (TS09, RNA in situ) PMID:14613977; (TS10, RNA in situ) PMID:14613977; 1 more
- Shh (sonic hedgehog signaling molecule): (TS10, RNA in situ) PMID:8610012; (TS10, immunohistochemistry) PMID:8610012; 7 more
- Shisa2 (shisa family member 2): (TS11, RNA in situ) PMID:16773659; (TS10, RNA in situ) PMID:16773659
- Shroom3: (TS11, RNA in situ) PMID:14613977
- Six3: (TS10, RNA in situ) PMID:22186731
- Slc2a1: (TS10, immunohistochemistry) PMID:39415005; (TS11, RNA in situ) PMID:1289053
- Slc2a3: (TS11, immunohistochemistry) PMID:18948350; (TS10, immunohistochemistry) PMID:39415005
- Slc7a3: (TS10, RNA in situ) PMID:9334265
- Slc8a1: (TS10, immunohistochemistry) PMID:11458386
- Smad1: (TS11, RNA in situ) PMID:11566864; (TS10, knock-in reporter) PMID:12351174; 7 more
- Smad3: (TS10, RNA in situ) PMID:10862745
- Smad5: (TS10, immunohistochemistry) PMID:30446626
- Smad9: (TS10, immunohistochemistry) PMID:30446626
- Smarcd3 (SWI/SNF related BAF chromatin remodeling complex subunit D3): (TS11, RNA in situ) PMID:25296024; (TS10, RNA in situ) PMID:25296024
- Smoc1: (TS11, RNA in situ) PMID:18973680
- Snai1: (TS11, RNA in situ) PMID:9671584; (TS11, RNA in situ) PMID:8026341; 12 more
- Sox2: (TS10, RT-PCR) PMID:24131634
- Sox9: (TS11, RNA in situ) PMID:9119111
- Sp5: (TS11, RNA in situ) PMID:11231070; (TS11, RNA in situ) PMID:11071760; 3 more
- Sp8: (TS13, RNA in situ) PMID:24475213
- Spry1: (TS12, knock-in reporter) PMID:20459789
- Spry2: (TS09, RNA in situ) PMID:11960706
- Srf: (TS11, immunohistochemistry) PMID:9799237
- Stra6: (TS11, RNA in situ) PMID:9203140
- T: (TS15, immunohistochemistry) PMID:29084802; (TS11, immunohistochemistry) PMID:32628936; 55 more
- Taf10 (TATA-box binding protein associated factor 10): (TS11, RNA in situ) PMID:12773572
- Tal1: (TS11, immunohistochemistry) PMID:8118024; (TS11, RNA in situ) PMID:9028937; 1 more
- Tbx1: (TS11, RNA in situ) PMID:8853987; (TS10, RNA in situ) PMID:14975726
- Tbx6: (TS11, RNA in situ) PMID:22546692; (TS11, RNA in situ) PMID:10837126; 10 more
- Tcf12: (TS10, RNA in situ) PMID:15018808; (TS11, RNA in situ) PMID:15018808
- Tcf15: (TS17, RNA in situ) PMID:7597044; (TS11, RNA in situ) PMID:7729571; 1 more
- Tcf7: (TS11, RNA in situ) PMID:8223271
- Tcf7l1: (TS11, immunohistochemistry) PMID:14668413
- Tes: (TS11, knock-in reporter) PMID:17937400
- Tgfb1: (TS11, RNA in situ) PMID:1696875
- Tgif1: (TS11, RNA in situ) PMID:16284942; (TS10, RNA in situ) PMID:16284942
- Thbd: (TS10, knock-in reporter) PMID:8681807
- Timeless: (TS11, RNA in situ) PMID:10903565; (TS11, RNA in situ) PMID:12875843
- Tipin: (TS11, RNA in situ) PMID:12875843
- Tle3: (TS11, RNA in situ) PMID:8989517; (TS11, RNA in situ) PMID:8892234
- Tle4: (TS11, RNA in situ) PMID:8892234
- Tmed2: (TS11, RNA in situ) PMID:20178780
- Tmem132a: (TS17, RNA in situ) PMID:35950911; (TS13, RNA in situ) PMID:35950911; 4 more
- Tnr: (TS10, immunohistochemistry) PMID:1696875
- Trim28: (TS11, RNA in situ) PMID:10851139
- Twist1: (TS11, RNA in situ) PMID:8901056; (TS11, RNA in situ) PMID:8041747; 7 more
- Use1: (TS09, RNA in situ) PMID:16939003
- Usp3: (TS10, RNA in situ) PMID:14613977
- Utf1: (TS10, RT-PCR) PMID:30446626
- Vangl2: (TS11, RNA in situ) PMID:11431695; (TS15, RNA in situ) PMID:25038043
- Vim (vimentin): (TS11, immunohistochemistry) PMID:8070623
- Vps26a: (TS13, RNA in situ) PMID:1638986
- Vwa2: (TS11, immunohistochemistry) PMID:14506275
- Wnt2b: (TS10, RNA in situ) PMID:9545553; (TS09, RNA in situ) PMID:15880404
- Wnt3: (TS10, RNA in situ) PMID:10431240; (TS09, RNA in situ) PMID:11171400; 2 more
- Wnt3a: (TS13, RNA in situ) PMID:22546692; (TS13, RNA in situ) PMID:7915533; 2 more
- Wnt5a: (TS09, RNA in situ) PMID:2279700; (TS11, RNA in situ) PMID:10021340
- Wnt8a: (TS11, RNA in situ) PMID:8887323
- Wtap: (TS11, knock-in reporter) PMID:18224709
- Ybx1 (Y box protein 1): (TS21, RNA in situ) PMID:17082189
- Zeb1: (TS11, knock-in reporter) PMID:16598713
- Zfp24: (TS11, RNA in situ) PMID:18096443; (TS09, RNA in situ) PMID:18096443
- Zfp40 (zinc finger protein 40): (TS11, RNA in situ) PMID:8432396
- Zfp423: (TS11, RNA in situ) PMID:15048087
- Zic2 (zinc finger protein of the cerebellum 2): (TS10, RNA in situ) PMID:30297839; (TS10, RNA in situ) PMID:15261827; 2 more
- Zic3: (TS11, RNA in situ) PMID:15261827; (TS11, RNA in situ) PMID:17490632; 5 more
- Zic5: (TS10, RNA in situ) PMID:11044622
- Zmiz1: (TS11, RNA in situ) PMID:18053775
- Zmiz2: (TS11, RNA in situ) PMID:18053775
- Zscan10: (TS10, RNA in situ) PMID:17628018; (TS11, RNA in situ) PMID:16971461

Identifier: EMAPA:16071
Parent terms: is a mesoderm; part of embryo
Child terms with annotated genes: lateral plate mesoderm (226); axial mesoderm (328)
